Relations of Homo sapiens POLD3 in curated interaction databases, through Pathway Commons

POLD3 interacts with AGMAT (BioGRID) [PMID 33961781]; AHSA1 (BioGRID) [PMID 26693507]; ALPI (BioGRID) [PMID 33961781]; APLNR (BioGRID) [PMID 33961781]; APP (BioGRID) [PMID 21244100, 21832049]; ATP2A3 (BioGRID) [PMID 33961781]; BAP1 (BioGRID) [PMID 35446349]; BCAR1 (BioGRID) [PMID 33001583]; BRD4 (BioGRID) [PMID 32416067]; CBX3 (BioGRID) [PMID 34079125]; CCNF (BioGRID) [PMID 33729478, 36114006]; CDHR4 (BioGRID) [PMID 33961781]; CELA3A (BioGRID) [PMID 33961781]; CHD4 (BioGRID) [PMID 21670149]; CLEC16A (BioGRID) [PMID 36538041]; CUL3 (BioGRID) [PMID 35563538]; DCP2 (BioGRID) [PMID 24778252]; DHDH (BioGRID) [PMID 33961781]; DNMT1 (BioGRID) [PMID 21670149]; DUOXA2 (BioGRID) [PMID 33961781]; FAF2 (BioGRID) [PMID 26389662]; FCN3 (BioGRID) [PMID 33961781]; GML (BioGRID) [PMID 33961781]; GPR182 (BioGRID) [PMID 33961781]; GZMH (BioGRID) [PMID 33961781].
POLD3 interacts with H2BC10 (BioGRID) [PMID 34079125]; H2BC4 (BioGRID) [PMID 34079125]; H2BC6 (BioGRID) [PMID 34079125]; H2BC7 (BioGRID) [PMID 34079125]; H2BC8 (BioGRID) [PMID 34079125]; H3C1 (IntAct/BioGRID) [PMID 29568061]; H3C10 (IntAct/BioGRID) [PMID 29568061]; H3C11 (IntAct/BioGRID) [PMID 29568061]; H3C12 (IntAct/BioGRID) [PMID 29568061]; H3C2 (IntAct/BioGRID) [PMID 29568061]; H3C3 (IntAct/BioGRID) [PMID 29568061]; H3C4 (IntAct/BioGRID) [PMID 29568061]; H3C6 (IntAct/BioGRID) [PMID 29568061]; H3C7 (IntAct/BioGRID) [PMID 29568061]; H3C8 (IntAct/BioGRID) [PMID 29568061]; HDAC1 (BioGRID) [PMID 21670149]; HDAC2 (BioGRID) [PMID 30737378]; HLA-DQB1 (BioGRID) [PMID 33961781]; HSCB (IntAct/BioGRID) [PMID 28380382]; IL12RB1 (BioGRID) [PMID 33961781]; ITGAD (BioGRID) [PMID 33961781]; ITLN1 (BioGRID) [PMID 33961781]; KLRD1 (BioGRID) [PMID 33961781]; LIG1 (BioGRID) [PMID 35831314]; LY86 (BioGRID) [PMID 33961781].
POLD3 interacts with MAD2L2 (BioGRID) [PMID 23254330, 30254264]; MBD3L2 (BioGRID) [PMID 15701600]; MCM3 (BioGRID) [PMID 22939629]; MELTF (BioGRID) [PMID 33961781]; MFSD4A (BioGRID) [PMID 33961781]; MTA1 (BioGRID) [PMID 21670149]; MYC (BioGRID) [PMID 29467282]; NAAA (BioGRID) [PMID 33961781]; NR2C1 (BioGRID) [PMID 21670149]; PCNA (BIND/IntAct/DIP/BioGRID/HPRD) [PMID 11328591, 11595739, 12171929, 15576034, 16000169, 16510448 and 4 more]; PLEKHA4 (BioGRID) [PMID 31091453]; PML (BioGRID) [PMID 34795231]; POLA1 (BioGRID) [PMID 22939629, 35831314]; POLA2 (BioGRID) [PMID 35831314]; POLD1 (IntAct/BioGRID/HPRD) [PMID 10852724, 11328591, 12403614, 16510448, 26496610, 27684187 and 3 more]; POLD2 (IntAct/BioGRID/HPRD) [PMID 10852724, 11328591, 12403614, 16000169, 16510448, 28514442 and 3 more]; POLD4 (IntAct/BioGRID) [PMID 12403614, 16510448, 31449058]; POLE (BioGRID) [PMID 35831314]; POLE3 (BioGRID) [PMID 35831314]; PRIM1 (BioGRID) [PMID 35831314]; PRIM2 (BioGRID) [PMID 35831314]; RBBP4 (BioGRID) [PMID 21670149]; REV1 (BioGRID) [PMID 23254330, 26982350]; RFC1 (BioGRID) [PMID 35831314]; RPA1 (BioGRID) [PMID 35831314].
POLD3 interacts with SIRT6 (BioGRID) [PMID 24169447]; SLC1A1 (BioGRID) [PMID 33961781]; SPRTN (BioGRID) [PMID 22902628, 23254330, 33567341]; SSRP1 (BioGRID) [PMID 35271311]; TERF2IP (BioGRID) [PMID 34079125]; THTPA (BioGRID) [PMID 33961781]; TIPARP (BioGRID) [PMID 35439318]; TOP1 (BioGRID) [PMID 35831314]; TOP2A (BioGRID) [PMID 35831314]; TRIM14 (BioGRID) [PMID 29053956]; TSEN2 (BioGRID) [PMID 22863883]; TSHR (BioGRID) [PMID 33961781]; TULP3 (BioGRID) [PMID 33187986]; USP8 (BioGRID) [PMID 22863883]; WRNIP1 (IntAct) [PMID 15670210]; XPO1 (BioGRID) [PMID 26673895]; ZRANB1 (BioGRID) [PMID 35944360].
POLD3 is affected by tetra-mu3-sulfido-tetrairon (IntAct) [PMID 14681455, 20334433, 23143872, 24449906, 31410467, 31449058].
POLD3 is in a complex with LIG1 (CORUM) [PMID 9563011]; MAD2L2 (IntAct) [PMID 14681455, 23143872, 24449906, 31410467]; PCNA (CORUM) [PMID 9114436, 9279361, 9563011, 11328591, 11968016]; POLA1 (CORUM) [PMID 9114436, 9279361, 9563011, 11968016]; POLA2 (CORUM) [PMID 9114436, 9279361, 9563011, 11968016]; POLD1 (IntAct/CORUM) [PMID 9114436, 9279361, 9563011, 11328591, 11968016, 14681455 and 2 more]; POLD2 (IntAct/CORUM) [PMID 9114436, 9279361, 9563011, 11328591, 11968016, 14681455 and 5 more]; POLD4 (IntAct/CORUM) [PMID 9114436, 9279361, 9563011, 11328591, 11968016, 14681455 and 2 more]; POLE (CORUM) [PMID 9114436, 9563011, 11968016]; POLE2 (CORUM) [PMID 9114436, 9563011, 11968016]; POLE3 (CORUM) [PMID 9114436, 9563011, 11968016]; POLE4 (CORUM) [PMID 9114436, 9563011, 11968016]; PRIM1 (CORUM) [PMID 9114436, 9279361, 9563011, 11968016]; PRIM2 (CORUM) [PMID 9114436, 9279361, 9563011, 11968016]; REV3L (IntAct) [PMID 14681455, 23143872, 24449906, 31410467]; RFC1 (CORUM) [PMID 9114436, 9279361, 9563011, 11968016]; RPA1 (CORUM) [PMID 9114436, 9279361, 11968016]; TOP1 (CORUM) [PMID 9114436, 9279361, 11968016]; TOP2A (CORUM) [PMID 9114436, 9279361, 11968016].